# establishment of blood-brain barrier (GO:0060856)

Organism: Drosophila melanogaster
Source: FlyEnrichr library GO Biological Process 2018
Set type: genes annotated to a Gene Ontology biological process

Genes (18):
loco, Rbp9, cold, kune, sinu, Galphai, pck, Cont, pasi2, Nrg, pasi1, cora, moody, Nrx-IV, gcm, nrv2, Galphao, Mdr65
